Hyperlipoproteinemia Type IIa
Homo sapiens, Enrichr library DisGeNET

Set type: genes associated with a disease
Resource: https://www.disgenet.org

Genes (152):
PON2 EXT2 MMP2 AGT VEGFC IL4 TRIB1 JPH3 ABCG8 CCL5 HSPG2 STMN1 CRABP2 CALM2 MTR BAAT CALM3 APOB SCN8A MYLIP ITGB3 OLR1 APOC2 APOA5 ABCG1
IL4R ATP2A2 EGF PPP1R17 MYH7 TBC1D9 HLP LDLRAP1 CAD ANXA5 USF1 MT1B CD28 PLN IL10 ABCA2 APOA4 IL18 REN GHR ADRB3 MMP1 ABCB1 TNF TNNT2
CYP7A1 ABCG5 GLB1 F3 CETP ACTC1 SERPINE1 MTHFR HDL3 CD59 PLA2G7 NR3C1 TPM1 VLDLR PRH2 SACS TNNT1 APOA2 AGO2 APOC3 NPC1 IL6 SMARCA4 COL9A2 MTTP
ANGPTL3 PCSK9 AMELX SLC3A2 PRH1 ICAM1 SELP EXT1 COL9A1 KMT2A COL9A3 AGTR1 SDC2 MYH2 ADH1A ABCG2 COMP FGB MYBPC3 MYL9 TBC1D8 MYL12B EEF1A2 POMC PON1
STAP1 SRCAP APOE CD36 POR NPC1L1 VSX1 HMGCR LDLR ALB LCAT ESR1 CCN6 MYL12A SORT1 TJP2 BRCA2 EPHX2 ITIH4 SLC29A3 ALOX5 MYCN CALM1 TIMP1 SP1
APOA1 SLCO1B1 SORL1 FXN LPL ALOX5AP HPD LIPA LIPC NOS3 TNNI3 MMP3 ACE MMP9 NFKB1 LPA HLA-C NR4A3 CELSR2 PLAAT1 CD14 EDN1 ABCA1 IL1B CXCL8
DNAH8 CRP
